Organism: Homo sapiens
Source: Harmonizome dataset HMDB Metabolites of Enzymes
Set type: metabolite
Association: protein-metabolite associations by manual literature curation
Measurement: association by literature curation

Genes (34):
- PLB1 (phospholipase B1)
- APOC3 (apolipoprotein C3)
- APOA1 (apolipoprotein A1)
- APOE (apolipoprotein E)
- MOGAT3 (monoacylglycerol O-acyltransferase 3)
- CETP (cholesteryl ester transfer protein)
- PNLIP (pancreatic lipase)
- P4HB (prolyl 4-hydroxylase subunit beta)
- CES1 (carboxylesterase 1)
- APOB (apolipoprotein B)
- CD36 (CD36 molecule (CD36 blood group))
- PNPLA3 (patatin like domain 3, 1-acylglycerol-3-phosphate O-acyltransferase)
- APOA4 (apolipoprotein A4)
- PNLIPRP1 (pancreatic lipase related protein 1)
- PNLIPRP2 (pancreatic lipase related protein 2 (gene/pseudogene))
- MOGAT1 (monoacylglycerol O-acyltransferase 1)
- SLC27A1 (solute carrier family 27 member 1)
- LIPA (lipase A, lysosomal acid type)
- LPL (lipoprotein lipase)
- CPT1A (carnitine palmitoyltransferase 1A)
- LIPG (lipase G, endothelial type)
- DGAT2 (diacylglycerol O-acyltransferase 2)
- CPT1B (carnitine palmitoyltransferase 1B)
- MTTP (microsomal triglyceride transfer protein)
- LIPF (lipase F, gastric type)
- APOA5 (apolipoprotein A5)
- LIPC (lipase C, hepatic type)
- DGAT1 (diacylglycerol O-acyltransferase 1)
- LIPE (lipase E, hormone sensitive type)
- MGLL (monoglyceride lipase)
- CPT2 (carnitine palmitoyltransferase 2)
- CEL (carboxyl ester lipase)
- MOGAT2 (monoacylglycerol O-acyltransferase 2)
- PNPLA4 (patatin like domain 4, phospholipase and triacylglycerol lipase)

Gene set: TG(24:1(15Z)/22:1(13Z)/20:3n6)
Link: http://www.hmdb.ca/metabolites/HMDB52129
